pyrroline-5-carboxylate reductase activity
Candidozyma auris, Gene Ontology annotations

Catalysis of the reaction: L-proline + NADP+ = 1-pyrroline-5-carboxylate + NADPH + H+.

Identifier: GO:0004735
Parent terms: is a oxidoreductase activity, acting on the CH-NH group of donors, NAD or NADP as acceptor
Aspect: molecular function
Evidence codes: IEA electronic annotation

Genes annotated directly (1):
- CJI97_003584: enables, IEA
